NADH (HMDB01487)
Homo sapiens, Enrichr library HMDB Metabolites

Set type: enzymes and proteins linked to a metabolite
Resource: http://www.hmdb.ca/downloads

Genes (203):
NDUFS4, OGDHL, TNKS, SCCPDH, NDUFA9, NDUFV3, ADCY9, ADCY8, NDUFS8, MT-ND6, CYB5R3, NDUFB8, GLUD2, ADH4, NDUFB11, EHHADH, ADCY4, ALDH2, HADHA, ADCY7, LDHAL6B, MDH1, ALDH3A2, ADCY2, AASDHPPT,
BDH1, ME2, NDUFC1, HSD17B6, GPD1L, CYB5R1, MT-ND5, GLUD1, ADH5, NDUFA5, MDH2, NUDT7, HSD17B1, AKR1C2, MTHFD2, NMNAT2, ENPP3, PARP2, ALDH5A1, H6PD, NDUFA13, GPD1, ENPP1, NDUFB1, HSD3B7,
MTHFD1, CYB5R4, MT-ND2, ADH1C, ART5, PYCR1, ME1, IDH3G, LDHAL6A, NDUFAB1, SIRT1, MSMO1, SORD, ART3, NDUFA8, AKR1C1, HPGD, PYCR2, HSD17B10, ADH1B, ADH7, NDUFA1, ADCY6, HSD17B3, ALDH3B1,
HSD3B2, MT-ND4L, ART1, XDH, IMPDH2, MT-ND4, HSD17B7, DHCR7, PARP4, GSR, NDUFA11, NDUFA7, NDUFB7, SIRT6, NDUFB3, NMNAT3, GAPDHS, HSD3B1, NDUFAF1, PDHB, NDUFS3, ALDH7A1, ALDH6A1, NDUFA3, NDUFAF4,
NDUFA12, ALDH1A1, MT-ND3, GALE, MTHFR, CYP4A22, NDUFAF2, LDHA, AASS, NSDHL, COXFA4, PARP3, HIBADH, NDUFS1, PTGR1, DHFR, BLVRB, NDUFS5, RDH5, NDUFV1, ALDH1B1, BST1, AKR1C4, ADCY3, IMPDH1,
MT-ND1, ADCY5, HSD17B8, DHRS9, NQO1, DHPS, NDUFB4, NDUFA6, NADK, NDUFS6, NDUFV2, CYP4A11, HSD11B1, CYB5R2, ACADS, PRODH, TGDS, ISYNA1, NMNAT1, NDUFA2, LDHC, BDH2, NDUFS7, PDHA2, GRHPR,
PARP1, CD38, SC5D, COXFA4L2, ALDH9A1, HSD17B2, MTHFD2L, IDH3A, HADH, BLVRA, PHGDH, NDUFA10, PDHA1, HSD17B4, NDUFS2, HSD11B2, LDHB, UROC1, NDUFB10, ART4, ALDH4A1, DLAT, ADH6, QDPR, NDUFB5,
NDUFC2, NDUFB6, NNT, ALDH3B2, ADCY1, UXS1, DLD, ALDH1A2, NADSYN1, UGDH, ADH1A, NUDT12, ECSIT, AKR1C3, NDUFB9, OGDH, ALDH1A3, ME3, TNKS2, TYR, NDUFB2, AKR1B1, AKR1A1, CYB5B, IDH3B,
MTARC2, GMDS, GAPDH
